TRRAP
Homo sapiens, miEAA, miRTarBase mature

microRNAs (17):
hsa-miR-193b-3p, hsa-miR-17-5p, hsa-miR-1229-3p, hsa-miR-30a-5p, hsa-miR-330-3p, hsa-miR-31-5p, hsa-let-7a-5p, hsa-miR-185-5p, hsa-let-7c-5p, hsa-miR-335-5p, hsa-miR-23a-3p, hsa-miR-106b-5p, hsa-miR-181b-5p, hsa-miR-760, hsa-let-7e-5p, hsa-miR-9-5p, hsa-miR-1301-3p
